Set: MP_ABSENT_SEMICIRCULAR_CANALS
Species: Mus musculus
Database: MSigDB 2026.2.Mm, Mammalian Phenotype Ontology
Description: missing organ of balance; consists of three bony tubes within which the semicircular ducts are located
Exact source: MP:0000036

Members (12):
Dlx5, Fign, Gata3, Hmx2, Hmx3, Hoxa1, Lmo4, Lmx1a, Otx1, Six1, Slc25a13, Tbx1
